GOBP_RESPIRATORY_SYSTEM_PROCESS
Homo sapiens, MSigDB 2026.2.Hs, GO biological process

respiratory system process

Exact source: GO:0003016

Members (16):
- ADORA1 (adenosine A1 receptor)
- ATP1A2 (ATPase Na+/K+ transporting subunit alpha 2)
- BLOC1S6 (biogenesis of lysosomal organelles complex 1 subunit 6)
- ECEL1 (endothelin converting enzyme like 1)
- FTO (FTO alpha-ketoglutarate dependent dioxygenase)
- GAA (alpha glucosidase)
- MTG1 (mitochondrial ribosome associated GTPase 1)
- MTG2 (mitochondrial ribosome associated GTPase 2)
- NEK10 (NIMA related kinase 10)
- NLGN2 (neuroligin 2)
- NLGN3 (neuroligin 3)
- ODAD4 (outer dynein arm docking complex subunit 4)
- PHOX2B (paired like homeobox 2B)
- TNNC1 (troponin C1, slow skeletal and cardiac type)
- TSHZ3 (teashirt zinc finger homeobox 3)
- YWHAZ (tyrosine 3-monooxygenase/tryptophan 5-monooxygenase activation protein zeta)
